# ion channel inhibitor activity

Organism: Sus scrofa
Source: Gene Ontology annotations
Aspect: molecular function
Evidence codes: IBA biological aspect of ancestor; IEA electronic annotation

Binds to and stops, prevents, or reduces the activity of an ion channel.

Genes annotated directly (2):
- STOML3 (stomatin like 3): enables, IBA
- STOM (stomatin): enables, IBA; IEA

Genes annotated directly: enables, IEA (5):
- LAMP1 (lysosomal associated membrane protein 1)
- LAMP2 (lysosomal associated membrane protein 2)
- LYNX1 (Ly6/neurotoxin 1)
- TMC7 (transmembrane channel like 7)
- WNK4 (WNK lysine deficient protein kinase 4)

Further genes annotated to more specific terms (16):
- COMMD1 (copper metabolism domain containing 1)
- ITPR1 (inositol 1,4,5-trisphosphate receptor type 1)
- WNK1 (WNK lysine deficient protein kinase 1)
- WNK2 (WNK lysine deficient protein kinase 2)
- NEDD4L (NEDD4 like E3 ubiquitin protein ligase)
- MCUB (mitochondrial calcium uniporter dominant negative subunit beta)
- PACSIN3 (protein kinase C and casein kinase substrate in neurons 3)
- NEDD4 (NEDD4 E3 ubiquitin protein ligase)
- WNK3 (WNK lysine deficient protein kinase 3)
- FKBP1B (FKBP prolyl isomerase 1B)
- CFTR (CF transmembrane conductance regulator)
- TNNI3 (troponin I3, cardiac type)
- PCSK9 (proprotein convertase subtilisin/kexin type 9)
- SCN1B (sodium voltage-gated channel beta subunit 1)
- SCN3B (sodium voltage-gated channel beta subunit 3)
- ENSA (endosulfine alpha)

Identifier: GO:0008200
Parent terms: is a channel inhibitor activity; is a ion channel regulator activity
Child terms with annotated genes: calcium channel inhibitor activity (5); chloride channel inhibitor activity (1); potassium channel inhibitor activity (7); sodium channel inhibitor activity (6)
